Organism: Mus musculus (genes given as human orthologs)
Source: Harmonizome dataset ENCODE Transcription Factor Binding Site Profiles (part 2 of 3)
Set type: transcription factor binding site profile
Association: gene-transcription factor binding site profile associations by binding of transcription factor near transcription start site of gene in cell line
Measurement: transcription factor DNA-binding by ChIP-seq

Genes, continued:
TMEM221, LRRCC1, RIOK2, PPHLN1, SACM1L, POLA1, CIAPIN1, UBR7, YOD1, LUZP1, FREM2, CNPY4, TPMT, HOOK2, ANKRD27, GPD2, SPATA7, EME1, NRBP1, EXOSC8, UQCR10, ETNK1, EBI3, ARMC5, DDX20,
GRHL1, BAX, SRP14, NODAL, TRPM4, PSD, FANCM, ELMO3, RGS19, ABCD4, ACER2, RPS8, SARAF, PACSIN2, IQCK, MAN2C1, PELI1, PTGR2, APPL2, JMJD4, MAN1C1, UNC50, HPN, ADAT1, FCHO2,
TRIM32, FYRD1, CBX3, IMMP1L, OXSR1, SFR1, CCT6A, SS18, BBS9, MRPL55, PNISR, VPREB1, COPZ1, TPM2, USP4, PLEKHH2, CHD1, KMT5C, GABBR1, INTS14, GRAMD1A, ECSIT, SNRNP27, CPSF4L, CACUL1,
EDF1, GLA, NANS, LINS1, TRIM39, TXNL1, TMEM69, ARMC10, PGAM1, ATL2, CC2D1A, WTAP, CDKN2B, CRTC1, TMEM169, CDK10, FGD1, ARSK, CLCC1, FBXO30, FNBP4, RAB5A, PDHB, STMN1, MAEA,
ADNP2, TSPAN15, IFT172, FBLN1, TRMT11, GSPT2, POLDIP2, FIGNL1, TRIB3, PTTG1, PAFAH1B2, SUPT6H, SMIM7, ABT1, NELFA, NIPAL3, AGAP1, DUS4L, ZC3H13, SNORD87, CDCA3, ITSN1, BCL2L11, STPG2, MAN2A1,
GTF3A, SGF29, TMEM256, KANSL2, RPS4Y2, MEX3A, TAB3, DNAJC8, HAUS4, DYNLT1, MLH3, ZNF638, DYRK2, GALNT7, MRM3, ME2, SCAF4, CACYBP, DDIAS, SEC14L1, PATL1, WBP11, RRAGA, SMOX, MED1,
EIF3J, TAF1C, STAU1, RAN, SNTB2, TMTC4, GORASP2, ALG10B, BAZ1A, SNRK, ABCB8, COMMD5, ZBTB3, GNL3, USP6NL, DNAJC13, RHOA, BTG3, KIF20B, HEXIM1, AP4S1, CRELD1, SLC38A1, C8orf76, TXLNG,
KAT2A, SLK, ERCC5, LYPLA1, AKR1B1, ETFDH, SALL4, RBBP5, LDAH, COPB2, ANXA7, IARS2, ATXN3, ZNF296, FAF1, TMEM185B, SQSTM1, KDM4D, ERCC6L2, CHEK2, FKBP8, PIGC, TRIM6, UNC5B, TSPYL1,
GNPAT, TFE3, HDHD2, RPRD1A, ZMYM2, CNEP1R1, ANKS1A, ZNF512B, TFAP4, GLOD4, IDNK, PKN3, ZMYM3, ZFYVE26, RASA2, TMEM186, MAGEL2, PPP6R2, BSDC1, FAIM, FANCL, ARL5A, R3HDM1, CARS2, CTH,
CCNF, NDUFB10, APLP2, ZMAT3, TMEM18, PNPT1, GSTA4, TLCD3A, TSLIG2, TUT7, SH3PXD2B, MAPK7, CEP68, STARD8, GLT8D1, POMGNT1, ZNF280D, ZNF250, MAP2K7, KDM5A, IER3IP1, SERINC5, CSK, ERO1B, GRSF1,
MICU3, ARID4A, DLL1, SNIP1, RFC1, DCAF4, EXOC7, ZNF317, DXO, TTPAL, XIAP, KCNC3, ATP6V1D, SRSF7, TMEM129, UQCC3, METTL4, HHEX, ZNRF3, CDH3, RNF4, CLP1, COX7B, CHPT1, MATN3,
SSNA1, ACAD10, NOP14, KIF1B, POLR3K, H2BC8, SDHC, SPP1, SP4, RNGTT, MRPS6, NAPEPLD, LONRF1, RGMB, CDKN1B, CHKA, MOSMO, EXOSC4, DGKD, HERPUD2, MTDH, HPRT1, TMEM107, CDC123, NOL9,
NUP107, TNK1, SIK2, CHIC1, IMPA2, CBY1, PNPLA3, THOC1, CFLAR, HMGCR, EXTL3, FBXL13, TATDN3, PKP4, TLE1, ENOPH1, RRP7A, LRIG1, PRDX2, COL22A1, CCDC74A, SNHG10, CBFB, FZD5, GANC,
SMAD1, TMEM65, CFAP300, SLC38A4, RPL12, FBXO43, MSRB1, SLC35E2A, WBP1, ETHE1, H4C13, SLC1A4, ASH2L, SEMA4B, EXOC5, TPP2, ARRDC1, SLC19A2, TRIP13, TNPO1, SNORD4A, HOOK3, TADA2A, NDUFV2, KDM2A,
MDN1, RBM44, BSG, UQCR11, SPDL1, TMEM63B, TRNAU1AP, DHRS4, DNPEP, NOCT, ADAMTS19, IFT80, SCCPDH, TRMT44, QKI, PSMD8, FSD1L, RUFY2, BMPR1A, RSRC1, SOCS2, OSGEP, POLE2, DCK, IMPACT,
WDR45B, ATP23, NUP93, THAP12, GGTA1P, RAB3D, DGAT2, NOP9, ITPR1, SELENOK, BUD13, BRD3, CDC14B, ZNF280C, VPS13B, PRKCZ, C8G, FASTKD5, AKIRIN1, RBM27, TTC14, IRS2, SLC25A30, CUL4B, JTB,
PDE3B, AACS, C1D, CENPK, LRP1, FAM135A, HILPDA, FKRP, CRIPT, RAB5IF, ARF4, ZNF519, NKD1, ASNSD1, PYGB, BFAR, CSE1L, SAMHD1, FBXO17, UTF1, RERE, DEXI, CDC7, LIN52, RPS29,
SARNP, RBM6, AMBRA1, RPL36, MED7, HACD2, PKN2, AMPD2, KIF1C, SHLD2, KGD4, CPNE1, MIMS1, SLBP, SENP5, PSAT1, GGNBP1, MAGEB3, SCAPER, ZNF174, HBEGF, RBM28, MRPS34, DNAJC4, MEF2D,
DNAJC11, VCPKMT, PATZ1, MRPL27, MCM4, NDUFC1, TOMM34, H2BC11, SDF2L1, TTYH3, NEMP2, USP19, POLD2, NDUFB9, PITPNA, KIT, CIC, NUDT3, CROT, SLC39A4, PPP2R5E, AKAP9, SLC35D4, VPS45, DNASE1L1,
CWC15, NSMCE1, SLC25A20, TRAF2, SMIM11, BMP4, ZNF260, DCAF8, ALG8, SOCS1, STARD3NL, SEC23B, PSMA4, IER5L, APAF1, RMP64, NYAP1, CDC37L1, BNIP1, DIS3, RPS14, TMEM14C, GABRB3, FAM50A, BAMBI,
RPL28, IGFBP3, LRBA, PHACTR4, SNRPC, LSM14B, CCNJ, SERINC4, MBNL2, RBM25, ANP32B, H6PD, RPS15, LCMT1, MYO1C, KLC1, SNORA65, HNRNPH2, TBC1D31, CLASP2, PHF20L1, ALYREF, UBN1, RAD23B, ORC4,
SPTLC1, RPAP2, DTWD2, ZFP36L1, ZRSR2P1, FUNDC2, POLR2I, MZT1, TOPBP1, DTX2, MRPL35, TOGARAM1, GDPGP1, ZC3H18, SGSM3, MRPS9, SLC52A2, RENBP, C5orf24, NUDT19, ATP13A3, TLE3, MYBBP1A, ARFIP2, H4C9,
NKRF, DIP2A, ICE2, OLIG1, AGK, ODF2, PSMB4, PIGX, ELAVL3, KIAA1143, POLM, REXO4, TMEM11, AGL, RPS24, RAB11FIP2, NDUFC2, CHD2, PIP4K2B, MIER1, PTRH2, MYO5A, SAMD8, FAM216A, ACAP2,
ELAVL4, PSME3, THEM6, NSA2, IL17D, GCSH, PSMD12, KLF7, BLTP3A, SPRY2, JUNB, KIF2A, PIGQ, RAD54L2, ERC1, GEMIN6, PARS2, RPP25, MRPL49, PCGF2, CHTOP, SUMF2, WDR20, RNF38, COPG2,
TLK2, SLC25A1, FKBP14, GGCT, KIF23, XPOT, TRRAP, CDKN1A, C2orf68, RABGEF1, ZBTB21, SOX2, PPID, NEK1, RAB11A, BIRC5, RUBCN, L3HYPDH, UBE4A, ARL1, SPINT1, HNRNPAB, TAOK2, ZNF43, NRDC,
RANBP1, TMX1, LYRM2, RFC5, DYNC2I2, CSNK1G2, TSR1, PFKL, TRIT1, FECH, E2F3, C17orf75, ATPSCKMT, H2AC20, SREBF1, LTBP4, HAGH, SLC12A8, RBM12, ACBD3, PRKDC, STK17B, CHRNB1, CDK5RAP1, C12orf60,
SMAD4, PAK4, CMTM4, H2BP2, ARMC8, ORC1, AP5M1, SEC63, TRIP6, UBFD1, NDEL1, ATP6AP1, COA7, PLK1, PLPBP, PSMD13, SUMO3, PSMG1, AVPI1, ATAD2, USP27X, VPS72, SEC23IP, ECHS1, PPIE,
PLIN2, COQ10A, NDUFAF2, DDX25, CBL, PUM2, HSP90B1, MIF4GD, SLC33A2, CYB561D1, HCFC1R1, ARRDC3, SLC2A3, PPAT, MUS81, NPTX2, PPP1CB, BCAS2, DDT, PPP2R1A, EIF4A3, ARHGAP26, METTL3, RGS2, RNF13,
RFT1, KATNIP, DPH6, DARS1, PLEKHJ1, THTPA, PDLIM7, ARIH1, NDUFS3, ARL10, UBXN2A, BMS1, KCNJ2, ZNF358, RTF2, ANKMY2, RASL11A, USP12, ATP1B2, TRMT10A, PRXL2C, RNF31, PARN, LRRC41, PHC1,
DDX59, RAMAC, PLD3, ZNF253, LY75, KLHDC10, MED4, PLET1, PURG, TTK, C15orf40, STON1, GGA2, PRSS41, AKAP5, CHMP3, PPM1M, HNRNPUL2, TPRN, L1TD1, ZNF414, IWS1, FLNB, RPL37A, PLEKHF1,
RAB24, NSMCE4A, IDI1, TBC1D20, GFPT1, GJC1, GMCL1, SPHK2, RASA4, PGM1, ITGB1, ECI2, ZCCHC10, WAPL, SNAPC5, TBC1D9, PLRG1, LENG8, DPH1, GNAI3, DAD1, EML5, PI4K2A, RPS12, GABPA,
NUDT1, UIMC1, DGKQ, TIPRL, STRIP1, IFT46, TGFBR1, CUL1, PIM2, THUMPD3, ARF3, ELOVL6, ADH5, ADARB1, NUDT4, CREG1, IRF3, MOB4, PMM1, CCDC127, NCK2, MAP3K6, PECR, GLDC, STAT3,
TAF4, SORL1, ABL2, MRPL58, ARHGAP35, P2RX4, FAM107B, MPC2, LSM12, GGH, EXOC4, ETV3, PFN1, ZNF790, TRAM1, HECTD1, PGM2, ARHGAP21, MIEF1, ZFP41, GZF1, SAV1, VBP1, LSM3, RSBN1L,
CEBPG, GALNT10, DENND6A, POLR3C, BAIAP2, TMEM242, DNAJC27, TPRG1L, SNORD99, VPS8, GBE1, ZNF627, MCM7, CNOT6, ACYP1, RFK, MRPL15, TBCA, TAF11, HMGXB3, GJB3, FIRRM, TMEM268, TUT4, PKN1,
CLK3, BACC1, C2CD3, PIGS, TOE1, TRIM25, SOD1, DENND1A, TGOLN2, ANKRD13A, PPM1G, RALGAPA2, PDAP1, ATRNL1, PIAS2, USP47, RPL36AL, MRPS17, ELL3, AGTPBP1, GUCY1A2, ULK2, POLN, RRN3, TST,
UFD1, PSMD4, MICOS10, TXNDC15, RAB11FIP1, SSBP3, MCM8, WDR7, MAP3K4, BRD9, SYAP1, GOLGA7, CIB1, PRPS2, COP1, RB1CC1, ING2, TBC1D10B, COPS8, SUGP1, B2M, CEPT1, JAG1, BRCA2, ATP1B3,
ZCCHC14, CD2AP, UBIAD1, AVEN, ACY1, CRLF3, JRK, TUT1, TRIM13, TTYH2, BBS2, CUTC, N4BP3, ATXN7L3, KLF16, RPS7, DPYSL2, LRRC34, CCDC17, NDUFV3, NID2, RPL35, SULF2, MLLT6, FBXO34,
PSAP, HSPBAP1, MLLT11, MOSPD1, ERCC3, EFR3A, DDI2, CLSTN3, PPP1R14B, TSPAN13, GTPBP10, TSPAN4, PTBP1, IMPA1, VPS37C, EXOSC3, GFM2, MEX3C, PXN, LSR, RAD51B, LSG1, TSC2, AKAP8, LRR1,
BACH1, H2BC26, SH3BP2, BUB1, CLDN6, SBDS, MIR484, CRKL, DCAF10, NUDCD1, EIF6, ZNF148, ZWINT, CAPN10, TMEM25, PPM1B, MB21D2, SMC5, EPB41L2, FBXW7, MEA1, PIKFYVE, SLC12A4, ZNF217, OGT,
EIF5A, USP8, NKIRAS1, LOC646862, WFS1, MYO6, ARPC5L, MELK, U2AF2, ISY1, PEX11G, SHC1, GNB1L, HEATR5A, ATAD2B, FIG4, FEM1C, RETREG3, MYLIP, PCNT, METTL2A, SENP6, PCBP1, ZMAT1, KIF16B,
REEP4, SPRED2, RNF167, WDR13, SNORD68, CAPRIN1, GRB2, PTPN3, COX17, STUB1, RBSN, ACTN3, COMMD1, ACOX1, MTFR1L, GMEB2, SERGEF, NINJ1, NCKAP5L, FBXL4, ZNF761, KLHL13, ATRX, CDH1, CYCS,
CCNL1, SMO, RPL30, LIN9, GAPDH, DIPK2A, NPTN, YARS2, STXBP5, PRODH, HSPA13, TEAD3, ZNF687, SNORD15A, IFNGR1, RICTOR, TRAPPC11, IQCH, CHERP, CBLB, MFF, RAD21, ZFTRAF1, TPGS1, NFE2L1,
VKORC1L1, DNAAF19, RBPMS2, H2BC3, DVL3, ERN1, MIR219A1, ETAA1, ACTN4, PPP1CC, NTAQ1, NOP58, NIPSNAP1, MRPL12, WASF1, SARS2, NUP58, ZIC3, CAMTA1, PUM3, CCDC71L, FADD, ZNF706, ZNF451, PTDSS1,
GPATCH4, EIF3I, LMAN1, SZT2, TMED4, TAF2, SIN3B, IL17RA, TXNDC11, TEX22, TTC9C, PMEL, NUFIP1, GUSB, KIAA1191, EDEM2, TRMT5, SPRED1, EEF1AKMT1, TSLIG3C, MRRF, POLR1C, EIF4E, UBE2C, DNAJC9,
RIMS2, ISCU, YIF1B, CRIPTO, TMCO4, CAPN5, KXD1, TGIF2, LAMTOR4, FYTTD1, LAMP2, AP3S1, RBPJ, DNAJC21, EXOG, MED26, MEF2B, OASL, PEG3, PHB1, MEX3D, HSPB9, DPYD, RELB, RALGPS2,
VWA8, ATP6AP2, TSPAN33, MXD3, CDC25A, CEP83, STARD5, GAREM1, SUMO2, AREL1, SLC37A1, BCAR3, PPP3R1, KLC4, AIP, NXT1, SRSF2, NAA50, LRRC56, DMAP1, CEP76, NDUFB7, TVP23B, QTGAL, KCNA7,
CEP72, PACS2, BBC3, SDC2, RNF111, TMEM219, MIR718, HGSNAT, LDAF1, DNAJC30, SNHG1, CCDC112, RTN4, RIDA, GADD45G, EMC8, DCAF12, GNAQ, MRPL17, SPSB1, KANSL1L, DDX46, MTOR, CDKL3, ETFB,
GDAP2, DPPA5, ANKRD17, TRAPPC4, ARF1, DENND4B, B4GALT7, TSC22D4, ORC6, SHANK1, CCT7, CNIH4, ZNF382, EXOSC1, LYRM9, SRD5A3, INF2, HNRNPH1, DMWD, YWHAB, SLC38A6, RPS26, HCST, BIRC6, SELENOW,
RAF1, EMSY, COG5, MBLAC1, LIMA1, CCDC171, ILRUN, SMURF1, ARMH3, RAB3IP, MEX3B, RPSA, MTFR1, POGZ, LDLR, MEIG1, IMPDH1, POMT1, MAST4, SLC38A9, TMEM80, RRAGC, NKIRAS2, RGCC, GCC2,
MON1B, RPUSD3, ITM2A, ASAP2, UBE4B, STRAP, VPS26C, SLC25A40, FAM234A, VPS4B, KANSL1, SQLE, NSF, POM121, CROCC, NFU1, WDR19, TBC1D10C, PRORP, ANGPTL4, FBXL20, NCAPG, RPL19, MSL2, SNX30,
FXR1, CREBRF, LENG1, LDLRAD3, C20orf96, FKBP5, PRKRA, FBL, UTP6, H2AC7, FAM219B, COA6, NOAZFP, XRCC6, H3-3B, ATP5PF, SLC38A3, GNB2, INCENP, MON2, PRDX1, EPS15L1, UBQLN2, REV1, CACHD1,
PAQR8, ODF2L, SNAP29, ASB7, G3BP2, ACTL6A, UBR3, USP16, NAE1, PCMT1, EI24, FAM3A, ACAD8, ARL8B, PUS1, ACTR3B, CEP63, PDXK, PSMD2, CLPP, PAICS, RRP12, CHMP4C, TM7SF2, RPS19,
RFESD, PIR, MRPS33, OSTF1, TMEM161A, PRR12, SLC68A1, GTF2H3, COMMD6, SMC2, FKBP3, CKAP4, ESD, LARP1B, SLC35H1, OTUD3, SNAPC1, MIOS, TMEM183A, GNAI2, MTG1, PLEKHA5, SF3B6, TCF15, RASAL2,
DNAJC24, QRICH1, C11orf58, TRUB2, PDXP, RPS19BP1, FXR2, CHAC1, NRIP1, CBX6, SLC12A2, ZNF878, TRIM28, DUSP16, USF2, ARPC4, MED14, RPA1, MAP3K9, NPC1, TAF10, PDRG1, RPRD2, EDC3, RNF2,
MRPS26, PXYLP1, HLA-A, SBK1, USP49, TXLNA, ASL, LRRC9, LRRC10B, TRIM33, YY1, POLR2D, PRKX, EIF2S3, AIM2, ULK1, LZTS3, GCKR, CSTF2, RPA3, DCUN1D2, FAM221B, ARL15, BBS10, MTHFD1,
BET1, FZD8, MARK4, MCM3, PDZD11, CERS5, YRDC, CHTF8, DAAM1, RAPH1, MAB21L3, GGACT, PHF14, UGCG, SEC11A, PPP2R1B, ATG4D, UBA5, CTF1, PHTF2, PRRC2C, EIF4EBP2, MINDY1, RBKS, IKZF5,
MYEF2, RNF145, LLGL2, SIRT4, ACADSB, SRSF1, TIMMDC1, DECR1, IRAK4, NTHL1, ORAI3, RNASEK, AMACR, IPO9, ASRGL1, ATXN7L3B, TEFM, ZDHHC13, CHLSN, BCL2L13, MAFG, MATN2, GCA, SBNO2, MACROD1,
DDX17, GEMIN2, HLTF, NUDT16L1, GSTCD, NECTIN3, CPSF6, GEMIN7, ANAPC1, ESYT2, PPME1, THYN1, EXOSC10, C9orf72, YTHDF1, MTFR2, C19orf47, HINFP, TAF6, DGCR8, PDS5A, ZMYM6, MYH10, TFG, DCLRE1C,
KAZALD1, PSKH1, TRMT2A, GYS1, PPP3CC, PPA1, POP1, MACROH2A1, MTMR9, VDAC2, WDCP, LBR, CREBZF, NFYB, PPIL4, PEPD, DEK, PDIA6, MAP7D1, ZFP69, KIFC2, NIT1, RPL23, HSF2BP, RRM2B,
HTT, SLC29A2, HMGCL, PIGM, WDR1, PRPS1, FASTK, PSMG4, DPH5, PUS3, BLMH, TMEM238, TMEM87B, RPS13, NFATC3, ZNF780A, SAAL1, GGPS1, DNAJC12, TULP3, RABL6, ABHD1, SIRT3, TMEM79, EED,
AP4B1, RRP15, ABCD3, SPCS2, RNF11, RHBDD3, C1orf53, ATP5MG, RNF6, TSEN54, GDI1, ATP6V1H, ACVR1B, FABP3, CTNNA3, RESF1, SNHG7, LACTB2, PARP2, CNPY2, CAPNS1, SETD6, MAPK12, RPS3A, VDAC3,
MTMR3, SNRNP40, TMEM234, CMC1, ALG11, C10orf88, PPP1R3C, TET2, TMEM198B, HSP90AA1, SPTBN4, USP10, EEF1A1, MTHFD1L, NAMPT, ZNF800, CLOCK, ANAPC11, HSD17B11, XPO1, MTMR4, RBMX, H3C11, ARRDC2, SLC9A1,
WDR33, RAB23, SEC22C, CLTC, ZNF383, DNAJB1, FCHSD1, FZD7, RSPH3, STN1, TTC32, SLC6A8, RNF185, GNA11, SYN3, CCDC107, HYCC2, CCNYL1, FBXL19, ST3GAL5, CTSL, BIVM, C18orf32, CPAP, CPOX,
R3HCC1L, BORCS7, SLC29A3, SHARPIN, VIRMA, MARCKSL1, TRAP1, C14orf93, BTAF1, FBXO33, BPGM, CEP250, HPS1, CDK19, CTDSPL2, CFAP20DC, PLEKHM1, ADI1, CMC2, MRPL32, RFX1, MTTP, DOCK4, EIF1AD, COA8,
RIPK4, RNASEH1, PDCD11, MCCC2, NDUFB8, SKIC8, RTCB, RBM22, PA2G4, MTMR10, PLIN5, BLVRA, IDUA, PAOX, DNAI7, H1-10, INSIG1, PDIA4, NRTN, KANK1, TMEM138, FLYWCH2, ZSCAN26, CDC5L, MOCS3,
EIF4H, PABPN1, FDX2, UBR2, ERCC6, BRD8, PPIB, MTERF4, RPUSD2, GBA2, VPS36, RINT1, ANKRD37, SPIN1, ANAPC2, COLGALT1, PPP6R1, MFAP3, NUCLEOLIN, FBRSL1, KAT14, SEC31A, SNORA64, HYPK, AP1AR,
ZSWIM1, SNRPA1, C19orf81, SNX10, ROCK2, APEX1, DCP1A, ZSWIM7, PRRG3, GARIN5A, SELENOT, AHI1, HDAC2, PRR13, ZNF558, RBM3, SLIT2, DGCR2, DAP3, CEP290, POLR1D, CNOT11, ETF1, RASSF7, TRERF1,
INCA1, MREG, ST3GAL4, ZFHX2, HSPA1B, SOX12, PGK1, POLE, ARID2, ACTN2, PDXDC1, MOB1A, FBXW11, SENP7, OXNAD1, SOX8, ZBTB2, COPA, SUSD6, KIF18A, CCDC28A, ZNF91, ZYG11A, CPNE3, MTERF3,
LNPEP, LMBR1L, VAMP2, TPT1, NMRAL1, PEX11A, ZC3H8, MED12L, WARS1, MFHAS1, CS, XPO6, TTC5, CARMIL1, SYVN1, RRP8, SLC31A1, RBM5, SFN, PRP4K, SNORD73B, PIP4K2A, ASCL4, MALT1, KDM3A,
KPNB1, ATP2B1, KIAA2013, THAP7, SLC43A1, STARD3, RBM19, TBC1D32, MAU2, DPY19L4, HFM1, CCDC25, SALL1, CUTA, KCTD20, NDUFS5, MICU1, RCC1, AATF, NUP62, SGPL1, ICMT, TC2N, RWDD1, ZNF777,
SNORA33, DNAAF9, SERINC1, AURKB, HIBCH, TAMM41, ALG2, DERL2, CSRNP2, SLC39A6, EFS, WEE1, GNG7, RBM15, AFDN, TRIM8, UBC, CCDC86, HAPLN4, TFIP11, DHX30, KLHL11, RBBP4, UBA6, GLUL,
METAP1D, HNRNPLL, ZNF473, NSUN3, SYNGR2, DIAPH3, FAAP20, SPRYD4, RAB18, GNPDA1, COMMD8, MCMBP, SNORD57, PLK4, CYB5A, TWF1, SLC18A1, BLOC1S6, WDR55, RELA, SPTLC2, CIMAP2, BCL6, FBXO21, FCSK,
KATNBL1, WWP2, KHNYN, CAD, FAM162A, SRSF10, PHLDA1, SMAD6, RABGAP1L, PPP2CA, IVNS1ABP, TTC7A, P4HA2, PDE7A, MRNIP, FGF4, ZMYM4, EML4, ITM2B, MAX, DAND5, COX4I1, UBE2N, LTAP1, DUSP11,
RPS27L, B4GALNT3, CCDC8, GOLGA1, MGMT, TBC1D10A, SSX2IP, ACOT13, DYNLRB1, SUFU, FBXL18, HNRNPK, ZC2HC1A, CKS1B, GPCPD1, FBXL15, PKP2, PMEPA1, PCYOX1L, GK5, MIR22HG, RAP1GDS1, PHF8, TSPAN5, SH3RF1,
DOT1L, POLR2K, MDC1, CHST8, RBL1, MTF1, UCK1, HELB, CDIN1, PEX12, BRPF3, ZKSCAN5, CCDC157, SMIM13, GADD45B, PEX13, CDR2, MICAL1, OBSL1, BBIP1, SFT2D1, CCDC181, FOCAD, LCLAT1, ZSCAN29,
SNRNP25, TUBA1C, NDFIP1, ATP5PB, SRPK1, NCK1, WTIP, KBTBD3, TTC27, CIB2, AHSA1, TBCB, RYBP, ID1, TMEM106C, BASP1, ZNF248, LYRM1, OTULIN, ARIH2, OAS1, ACTR3, SDC1, FMR1, H4C1,
RBM34, SNORA52, C4orf46, DBF4, RPL35A, LOC100129361, ODR4, ZNF35, DCP1B, ZBTB45, CD320, TPD52, C4orf33, NUMB, LPCAT1, MORN4, DEDD2, BTBD6, HEATR5B, PRPF8, OGA, GIPC1, H2BC9, ARHGEF18, GANAB,
MLF2, LEO1, PTCD2, MRS2, CNPPD1, PCCB, MSTO1, PIK3R2, CCDC9, LRCH4, SH2B1, HPF1, B4GALT4, MTO1, METAP2, EIF2B3, PRPF3, GTF2E1, POLI, KCNT2, DBI, CPT2, SSRP1, PLCD1, MINPP1,
RAD23A, KCNH8, PTPN1, DCAF13, MIR301B, MITD1, ADD1, CENPM, LIPH, SMG9, LONP2, EMC10, TMPO, RPL26, GAS2L3, PLP2, TOR1AIP1, SCAF8, HIBADH, CDK2, ST13, TNKS, FAXC, NIPA2, MARCHF3,
OTUD7B, SIPA1L1, APEX2, RHPN2, PRELID3A, SLC71A2, MED22, SAP130, RPL15, MAPK9, HUWE1, PRMT5, GPT, ABHD16A, ANKLE1, NFATC2IP, ESCO1, ANKRD49, USP11, BCL2L2, RUVBL2, LRP10, HAUS8, ZNF236, RAB14,
ZNF574, HNRNPD, ESF1, GON7, GPN3, DCBLD2, BNIP2, GNPNAT1, PPP3CA, EEF1E1, NCOA3, CEP55, CPM, BTBD10, MEPCE, GOLIM4, CINP, TMTC1, MTA2, FAM220A, SLC35D1, ARVCF, PRR14L, BZW1, NAA20,
PLXNB2, ILKAP, DUSP14, PLSCR3, PLA2G2D, MCM9, NMD3, PSEN1, NHEJ1, POLRMT, TSPAN31, SLC66A1, SEC24B, VCP, TMEM60, PFKFB4, ERLIN1, PLEKHG2, CFAP119, NFRKB, TCF7L1, PCNX1, ATPAF1, TRMO, GLTP,
ANKRD40, DENND5B, ZC3H15, MRPS7, DUSP19, CCDC62, MAPKAPK5, INHA, SRPRA, RBMX2, NANP, GBX2, GMEB1, LGALSL, EID2, SPTAN1, PPFIBP2, FBXO15, MUM1, FAAP100, ELOB, BAG5, ZNF32, UQCRC2, PTPMT1,
BAG3, WDR3, SF3A3, ADPRH, ABCA2, UBE2Q2, ZZZ3, TJAP1, DYNC1H1, PSMC5, PGP, HNRNPU, SURF4, MEAF6, SLC12A7, DTYMK, NRM, ARL4D, SRM, HEXIM2, PHKB, CPLANE1, PAPSS1, NEURL4, RPS6KB1,
TBP, RALGAPA1, PPIH, FUCA1, UTP14C, SDE2, SUGT1, CNOT8, RNF7, ISOC1, RAB30, ABCC8, DBT, DDX42, NUSAP1, SETMAR, GLB1L, STK10, NPM1, TRIM35, ANAPC13, ZC3HAV1L, LATS1, USP14, SDHAF4,
MPND, MTHFSD, USP46, RCC1L, SMARCC1, RTKN2, CFDP1, AUTS2, BTF3, SAMD10, ZFAND3, ARL6, TDP2, PLEKHA8, ATOX1, MED31, LARP1, SNX13, TIMCC, TMEM253, TDG, MED12, SESN3, CFAP298, ECI1,
HMOX2, TYW1, NINL, CHAF1A, TTL, CEP89, MPI, ID2, CISD1, ZNF14, SLC44A1, HSDL2, ATF7IP2, SPTY2D1, TECPR2, RAB35, PUS7L, RPS6KA3, DZIP3, CEBPZ, DNAJC5, SLC1A5, RPL10A, PLOD2, ANKRD24,
ESPN, CCDC134, GAS1, MOB1B, LRRIQ3, MIR130B, SDF2, CHCHD7, MRPS18C, CRCP, ZFPL1, MALSU1, KHDRBS1, FXN, NR2C2, SLC25A25, NOC3L, PRADC1, AAAS, ZIC5, NAXE, PPAN, EEF2K, AFG3L2, RFC3,
ZFYVE16, RPL8, UGGT1, HMGXB4, CTBP1, AP4E1, NR1D1, MNS1, UBE2M, ANGPTL6, ABI2, DOLK, MGAT2, AAMDC, VARS1, PAK2, H3C8, LYRM7, MIR142, NDUFAF4, TRMT6, SIRAL2, HTATSF1, KHDC4, SEPTIN10

Set: POLR2A_ES-Bruce4_mm9_1
